Organism: Saccharomyces cerevisiae S288C
Source: Saccharomyces Genome Database phenotype annotations

Genes whose perturbation gives this phenotype (1):
- MCK1 (serine/threonine/tyrosine protein kinase MCK1): null, classical genetics, permissive temperature (25°C), increased sectoring in the presence of benomyl due to an elevated rate loss of the SUP11-marked chro PMID:2010084

Phenotype: colony sectoring: increased (benomyl)
Parent terms: is a colony sectoring: increased
